omega peptidase activity
Sus scrofa, Gene Ontology annotations

Catalysis of the cleavage of non-standard peptide bonds releasing substituted amino acids such as pyroglutamate or cleave isopeptide bonds, such as many deubiquitinating enzymes.

Identifier: GO:0008242
Parent terms: is a peptidase activity
Child terms with annotated genes: leukotriene-C(4) hydrolase activity (2); beta-aspartyl-peptidase activity (1); pyroglutamyl-peptidase activity (3); gamma-glutamyl-peptidase activity (1); glutathione gamma-glutamate hydrolase (3)
Aspect: molecular function
Evidence codes: IEA electronic annotation; ISS sequence or structural similarity

Genes annotated directly (3):
- APEH (acylaminoacyl-peptide hydrolase): enables, IEA; ISS
- GGH (gamma-glutamyl hydrolase): enables, IEA
- UCHL1 (ubiquitin C-terminal hydrolase L1): enables, IEA

Further genes annotated to more specific terms (7):
ASRGL1, GGT1, GGT5, GGT7, PGPEP1, PGPEP1L, TRHDE
